Organism: Homo sapiens
Source: Enrichr library ProteomicsDB 2020
Set type: proteins with high abundance in a cell line or tissue by mass spectrometry
Resource: https://www.proteomicsdb.org/

Genes (156):
ABI2, ADAT1, AEBP2, AHDC1, AIP, ANP32E, AP4S1, ARHGAP39, BARD1, BASP1, BCOR, BRMS1L, CBFA2T2, CCDC102A, CCNDBP1, CCT2, CCT4, CCT5, CCT7, CDC25B, CDK5RAP2, CEBPB, CEP43, CLIP1, CLSPN,
CNOT4, CPS1, CRIP1, CRIPT, CSPP1, CTNNAL1, CTTN, DDX39B, DDX59, DFFA, DNAJA2, DUSP23, EIF4H, EIF5A2, ERCC6L, ERF, EVI5, FAAP100, FADD, FAM168A, FBXO3, FCER1G, FIG4, FKBP4, FPGT,
FSD1, GAMT, GAPDH, GATAD1, GLO1, GSTP1, GTF2IRD1, HDAC8, HEXIM2, HNRNPA1, IFT122, IFT81, INA, INTS15, ISYNA1, ITGB8, ITSN1, KBTBD2, KDM1B, LDHB, LIN54, LMTK2, LRRC42, LYST, MANSC1,
MAPDA, MIER3, MPLKIP, MTPN, MYO5C, NDEL1, NDRG3, NEBL, NFAT5, NQO1, NUTF2, NXT1, PARK7, PCGF3, PCGF6, PDE4D, PFDN2, PFDN4, PFDN5, PFDN6, PHF21A, PIR, PLXNA2, POLI, POLR1H,
PPFIA1, PRTFDC1, PSMC5, PSMD2, PTGR1, PTMS, RBM3, RBM38, REST, RGL2, RPL18, RPS4X, RSBN1L, S100A11, SEMA3C, SHROOM2, SMG5, SNRPE, SNX14, SNX21, SPICE1, SREBF2, SSB, STARD13, STXBP4,
SYNM, TAB2, TAGLN2, TBX3, TFPI2, THADA, TMSB10, TMSB4X, TNRC18, TNRC6C, TPCN1, TPM3, TRERF1, TRMT61A, TTC21B, TTC4, TTPAL, TXN, TXNRD1, UBE2H, UBQLN4, USP14, USP40, VBP1, YPEL5,
YWHAB, ZBTB2, ZBTB35, ZC3HAV1L, ZFAND3, ZFTRAF1

Gene list: Lung NCI-H23 BTO:0003238 NCIH23 NCI60
